# rhombomere 1 neural crest

Organism: Mus musculus
Source: Alliance of Genome Resources curated wild-type expression
Aspect: anatomical structure

Genes expressed here (1):
- Crabp1 (cellular retinoic acid binding protein I): (TS13, RNA in situ) PMID:1333403

Identifier: EMAPA:16309
Parent terms: is a rhombomere neural crest; part of rhombomere 1 neural fold
